Organism: Homo sapiens
Source: Harmonizome dataset COMPARTMENTS Text-mining Protein Localization Evidence Scores
Set type: cellular component
Association: protein-cellular component associations from automated text-mining of biomedical literature
Measurement: association by text-mining

Genes (30):
CSNK2B, CTSD, RNASEH2A, CTSZ, HTR2C, ACP3, IDH1, DHRS2, CTSB, LGALS3BP, PAH, PYCR1, IDH2, ZP2, MCOLN1, LDB3, ANXA7, SHMT1, FSHR, FTL, ADSL, FTH1, TPH1, NR5A1, HMGA2,
APOB, NDUFAB1, DNASE1, ALB, RNASE1

Gene set: yolk
The cytoplasmic part that serves as a nutrient reserve or energy source for the developing embryo. (Gene Ontology, GO_0060417)
